retinitis pigmentosa 42
Homo sapiens, Rat Genome Database disease ontology annotations

A retinitis pigmentosa that has material basis in mutation in the KLHL7 gene on chromosome 7p15.3.

Identifier: DOID:0110386
Synonyms: RP42
Parent terms: is a autosomal dominant disease; is a retinitis pigmentosa
Evidence codes: EXP inferred from experiment; IAGP association of genotype and phenotype

Genes annotated directly (1):
- KLHL7 (kelch like family member 7): EXP from CTD; IAGP from OMIM; IAGP from ClinVar PMID:19520207; 1 more
